Gene list: HP_PERIORBITAL_WRINKLES
Species: Homo sapiens
Database: MSigDB 2026.2.Hs, Human Phenotype Ontology
Description: Periorbital wrinkles
Exact source: HP:0000607

Members (6):
EDAR, IKBKG, EDA, EDARADD, CDH11, SMARCA2
